RPL3
Homo sapiens, miEAA, NPInter precursor

microRNAs (6):
- hsa-mir-1260b
- hsa-mir-1296
- hsa-mir-1301
- hsa-mir-181d
- hsa-mir-196a-2
- hsa-mir-6766
